GOCC_TRANSCRIPTION_EXPORT_COMPLEX
Mus musculus, MSigDB 2026.2.Mm, GO cellular component

transcription export complex

Exact source: GO:0000346

Members (16):
Thoc1 Alyreffm1 Thoc6 Thoc2 Sarnp Zc3h11a Ddx39b Alyref2 Thoc3 Chtop Thoc5 Thoc2l Alyreffm3 Thoc7 Nxf1 Alyref
